Organism: Xenopus tropicalis
Source: Alliance of Genome Resources disease annotations
Evidence codes: IEA electronic annotation

Associated genes (2):
- alb (albumin): marker via orthology, IEA based on AFP (Hsa)
- dnd1 (DND microRNA-mediated repression inhibitor 1): implicated via orthology, IEA based on Dnd1 (Rno)

Disease: teratocarcinoma
A mixed germ cell tumor that is a mixture of teratoma with embryonal carcinoma, or with choriocarcinoma, or with both.
Identifier: DOID:3305
Synonyms: mixed embryonal carcinoma and teratoma; teratocarcinomas
Parent terms: is a mixed cell type cancer; is a germ cell and embryonal cancer; is a mixed germ cell cancer
